Transcription factor: FGFR1 (fibroblast growth factor receptor 1) (part 1 of 3)
Species: Homo sapiens
Database: TFLink, small- and large-scale evidence

Targets (10157):
STX12, USB1, PPP1CA, OSBPL3, BMERB1, RALGAPA2, ZFYVE27, ELP2, PPP1R12B, EXOSC9, KXD1, CLNS1A, APOL2, NRXN1, ADM, CAMTA1, SLC39A7, DNAJC13, SDSL, PIAS1, COMMD3-BMI1, ASF1B, NAGLU, BMPR2, PRCP,
FLYWCH1, CD72, CENPS-CORT, SLC39A3, LRRC20, CEP57, TSPAN7, EIF4G2, ARID5A, NECTIN1, UPF3B, COQ9, ERRFI1, CRYM, MNT, AMIGO1, SLC35F2, COL18A1, PMS1, H1-4, VPS33A, C18orf54, POLR3H, ZNF747, ENPP3,
TIGD5, RNF19B, PLEKHH2, ZNF629, LHX3, HAS3, SYDE1, SLC25A37, ZNF713, XIAP, H2BC4, ITGA6, QTGAL, SMKR1, CARS1, NFE2L3, TPT1, THAP6, UBR5, HSP90B1, TNIP1, RBM42, RBM25, MXD4, CIMIP6,
FBXO11, CCDC12, CD47, NPC2, MSANTD4, UFL1, IQSEC1, ATP6V1F, GLCCI1, ERC1, UBE2D4, MGME1, TRMT11, CIMIP5, SCAND1, NID1, EFEMP1, OGT, CAMKV, GALM, ZNF627, KARS1, NSUN7, DNAJC11, STAT3,
GDPD2, LRRC9, SCN9A, PMM1, SLC52A2, CBY1, ATP5F1D, WDR91, ST7L, DEMA1, ISL2, DDX59, LYNX1, GTF2I, PPAT, MMACHC, TSPOAP1, PSMA5, NEDD8-MDP1, CHST12, MPDU1, STAT5B, LIFR, LMO3, LRAT,
MBD3, FKBP1B, RRP1B, SHLD3, PHAX, ZNF438, NTMT1, CDC123, SECISBP2, ADARB1, SNAI1, UQCRH, CHD7, MBOAT2, RNF208, MAD2L1, DNAJC7, LRRC4B, SPG21, ENDOV, ACVR2B, ERCC6L2, CCR10, CBX8, ZNF436,
KCTD7, USP44, PCSK5, PKD2, C8orf44, SH3YL1, LCLAT1, TMEM41B, MRPL30, EIF1AX, THBS3, ZDHHC11, FAM227A, NPDC1, ZHX2, RBBP8, RPRM, EXT1, WASF3, IKZF1, WWC1, RAB5IF, YEATS2, RFLNA, ADISSP,
ARHGEF16, USE1, TBL2, SMC6, DNAI1, SYT5, DPP9, TAGLN3, ANKRD12, MAGEH1, NPPB, KIF3C, SDC1, ZNF319, LRWD1, MARCHF10, YIF1B, WBP2, SMOC1, SFPQ, AUP1, PHTF2, AFAP1, TBC1D12, NICN1,
BBOF1, WDR81, DBF4, CDK17, LIN7C, RECQL5, NRXN2, SOX1, TCP11L2, PGP, FBXO21, ZNF875, SSR2, RABL2A, KCNMB4, EEA1, WRAP73, CKB, RPL36A, CDC23, ACBD7, ADAMTS9, GDF6, RND2, UBL7,
SCG3, SNW1, SHANK1, MAPK1IP1L, WARS1, IFT46, RASL10B, KLK13, DNAJC14, MFGE8, ITGB4, GPATCH11, TXNRD2, ZRANB3, ZNF620, SSTR2, CDK2AP2, TBCE, DHRS12, MLLT3, ZKSCAN1, CELF1, CIAO3, SLC25A14, KDM4B,
ATP6V1G2, POLA2, HPN, CPEB2, NLN, RABGGTA, EIF2AK2, MLC1, DISP3, FYN, SLC41A2, SNTA1, WDR47, MTFR2, MYH9, AMOT, FUOM, PANK2, EHMT2, SYCE1L, GRID2IP, CD151, WAPL, CDCA5, NOL4L,
MYBPHL, FNIP2, FAM47E, PPM1H, ZNF135, RBBP6, RCN2, TBC1D19, NMT2, CNDP2, UTP3, MRPS18A, ZNF791, RBMS2, COCH, CHGB, CYC1, BID, THSD7A, ZNF517, CALR3, MEPCE, MGAT4A, RAB14, FKBP10,
TUBB2A, CCT2, PPP1R42, OAZ2, CISD1, PAX7, UHMK1, HGSNAT, TMEM221, TICRR, VAMP8, SLC35B1, GNB1L, FAM218A, SLC25A15, MAD1L1, NUDT12, PSMA1, RPE, MYADM, TNKS, SNAPC5, SPMAP2L, DHRS3, ZNF783,
CMTR1, NDUFS1, TEX2, FBF1, PDK3, MAGOH, TNFRSF21, LPGAT1, IKBKG, CDC6, YKT6, DPYSL3, TAF9B, BBS1, SLC25A53, NECTIN3, NOP14, TUBE1, ICA1, AGK, GRID2, CACHD1, ZNF580, CMTM4, DHFR,
ZNF426, LRRC8A, FAM86B1, RPS18, PPP1R26, ERAP1, VPS54, RPS21, GSTZ1, PET117, MGAT4B, COMMD10, ZC4H2, TH, BSG, HABP4, PDLIM4, AGRN, LHFPL2, RAB40B, NUDT9, AHSA1, ZNF708, GTPBP6, TAF4B,
PDHX, SDC4, GRIN3B, ISLR2, MRTFB, ALDOC, FOXK1, CORO2A, MAP6D1, MTERF1, CPSF4L, ACADVL, ADAT2, KDM2A, IKZF5, TM9SF2, SLC25A4, PATZ1, RPS10, HTRA1, CSHL1, PBDC1, SLC60A2, H2AC11, RPL38,
SPTSSA, UBL4A, HEXD, EXTL2, TMEM179, SERPING1, ZNF480, ACYP1, AFDN, TUBGCP4, ZSCAN2, B3GNT2, CEACAM7, TDH, ALOX5, PPP2R5A, POLQ, PELI3, LGALSL, CAMSAP2, PGD, TNFRSF12A, OSBPL1A, HES4, SRRM3,
ATAD2, RBM12, PARN, FAM131A, RAB3GAP2, COX6C, TFPT, ZMAT5, BLOC1S1, BAG3, OPTN, CCDC9, CHIC2, TMUB1, CHD2, SLC30A9, ANKRD17, UGGT1, BCAP29, KEAP1, MRPS6, SNAPC1, MAPK8IP1, SEC11A, KRI1,
ROBO1, MIOS, SYNGR1, SDHA, DDX3X, ERF, CRABP2, PPP3CB, UEVLD, MGAT5B, BAIAP2L1, GNPDA1, DCTD, DENND2B, RB1, LRP11, NIT2, SLC26A11, PHYHIP, IER2, RECQL, DBR1, EFNB2, EVA1B, SETDB1,
INPP5K, SUPT20H, EZR, ZNF680, GPM6B, MCU, TXLNG, ANKHD1-EIF4EBP3, NRAS, USP12, SOX7, RNF157, SZT2, ZNF225, PARD3B, ADCK5, RPL17-C18orf32, MBP, HIRIP3, NFRKB, ERCC1, ST3GAL2, DMGDH, HCN3, KIDINS220,
EIF3A, BLOC1S2, TERF2IP, NFU1, PPP6R2, KREMEN2, HIVEP2, SLC25A45, AGPAT2, SEPTIN9, S1PR1, GPKOW, KRAS, LIG4, E2F6, NOP10, ARFRP1, ANTXR1, NDUFAF5, ZNF891, SPRING, ATP9B, SRSF10, NSMCE2, PCCB,
PTDSS2, UTP6, ZNF624, KIF3A, KIF6, NOP56, EMC1, FDFT1, PPARA, NCAM2, MANEAL, STX4, HYI, IGFBP4, FGFR1, ULK3, WWTR1, ZBTB20, MAU2, ZNF273, AZIN2, MAPK12, PLRG1, HGS, GPATCH3,
ZSCAN16, GPHRB, TRIM11, PLIN5, R3HDM4, KLHL23, IL1RAP, ITGB1BP1, FBXO15, B4GALT6, TOP6BL, PSCA, CUL4A, ZSCAN32, SMG5, ADRA1B, LRRTM1, MANBAL, DNAJC3, TRMT13, ZNF280D, MRPS21, ZNF337, SEC14L5, NUP133,
CALR, ABLIM1, TEX22, MAPK10, THUMPD3, NXF1, ATP13A1, HPF1, PXMP2, CCDC86, TMEM132A, DDX56, MOSMO, PRELID2, ZDHHC20, CAPZA1, MMAB, ZDHHC21, OTUD3, DDX6, NLRP14, LSM5, MYDGF, GMCL1, NEURL1,
SLC2A3, TMEM47, PDCD2, SRC, PSMB5, NAB2, ZNF773, CDKN2C, PFAS, ZNF442, KCNK3, NARS1, LOX, UBE2I, AEBP1, TOM1L2, WLS, TBC1D1, DYNLL1, GOLGA2, KIF1B, POLR2E, NFIB, ADCYAP1R1, FOXP4,
PYROXD1, RNF185, TBC1D14, ZNF813, MED13, MAML2, TRIM52, STRA6, SNX33, FEZ1, SLC25A25, NPHP4, ZNF764, BRME1, CLHC1, PRR3, SNX5, ZNF606, SLC39A10, NDRG4, SDHAF1, MAP9, HEXA, SIX4, DCTN4,
SLC35E3, TRIM46, NHSL1, SLC27A4, BTBD6, TP53BP1, HBEGF, EXTL1, CYP26B1, TUBG2, RCOR2, NDFIP2, ZBED8, OSGEPL1, C2orf81, CHST11, PRR11, DELE1, PURA, ATXN2L, KIF2C, BBLN, BCOR, ZNF425, COL5A1,
SGMS2, SON, GMEB1, ASL, ITGB5, PTDSS1, CHUK, MLF2, SUPV3L1, RNF123, RREB1, DENND1A, MYL11, TRAPPC5, RAB30, SLC10A3, DEK, LSM10, CASK, VCPIP1, ATXN7L2, PPP2R1B, ARIH1, FOXN3, LAMTOR2,
IL12A, MASTL, BOD1, SAYSD1, MPHOSPH8, KCNC1, CCDC42, TRIP11, MRPS26, CNOT6, ELF2, SNX9, PCSK1N, WASF1, FARP2, DAGLB, TMEM9, RPS16, ATG5, SHOC2, TDP1, ANKRD34A, SEPTIN4, GGA1, MMS19,
NLGN3, PCDH10, HOXB9, NOL3, ZNF692, CREB5, PPT2, RGS16, SLCO4A1, PCNP, SNRPG, SLC9A1, BICRAL, PLEKHA5, ACSS2, TMEM214, GSE1, NACC2, BSCL2, TCEANC, KRTCAP3, POGLUT1, CFAP92, DNAJB14, TSTD2,
ADAR, IPO8, PLTP, RPS12, CCDC88A, GPAM, MPND, LAP3, ING2, YDJC, ABITRAM, ARGLU1, PELP1, SEPTIN11, IFT74, MOB3A, LTAP1, RNF175, CACYBP, NBPF11, TNPO2, GNG2, LARP6, ARHGAP17, ZNF106,
ASAP3, KCNJ4, ZNF524, CEP170, WWC3, LGI4, ARHGEF18, RAB35, PRSS12, BCKDHB, STARD9, SGK1, UBA52, ARFIP2, SPPL2B, GCNT2, TSR1, RIOX2, TEF, BCAR3, S100PBP, TTC39C, TAOK1, SCPEP1, TCEAL8,
EIF2B3, TMEM161A, NF2, GNG3, ENDOD1, NABP2, CSNK1G1, CAMK4, GRB2, RBM27, OVCA2, TIMM22, TMEM123, TMEM80, UGGT2, TPRN, CSRP1, PEX5, NAA80, CLDN11, TLE6, PCID2, HSPA13, AURKA, EXT2,
CNOT10, ARHGEF17, GRPEL2, SNX19, PEX10, SLC49A4, DYNC1I2, BCAR1, ZCWPW2, CTSA, RTL10, RBMS1, TECPR2, DCLK2, FMNL2, KLHL18, PLA2G6, PAXIP1, SOAT1, CEP70, CRIP2, ATP6V0E1, SH3BGRL, OLFML3, PHLDA1,
UQCR10, ZNF32, NUP153, CCAR2, NHLRC3, COIL, KDM5C, SLF2, GZF1, GEMIN5, HYAL3, EIF4H, VPS8, SDCBP, CNOT6L, ELMOD3, FUS, BRAT1, ANKHD1, ZBTB49, XKR7, VIRMA, ASF1A, GNAI3, RPL39L,
PRKAR2B, RNF167, RYK, KCTD20, UTRN, QRICH1, ITGA5, ZNF223, MAP3K13, LARS1, NES, GANC, PRKAB2, ALDOA, COX6B1, ERP44, SNAP29, NOP58, NMRK1, UQCR11, ACAD9, ERN1, CHMP4B, PDIA5, MTCP1,
PTPRA, COQ10B, FBN2, NUP205, RNFT2, JMJD1C, UBE2V1, CRABP1, RGS2, RNF181, FAM8A1, CHN1, CAMK2N2, SLC7A6, DICER1, MICAL1, DDIT4, MMP24OS, GNPNAT1, CABLES2, CORO7, BARD1, PDE12, ERCC4, SUGT1,
EIF1, ADAM15, PPP1R12A, ARMH4, VTI1A, VPS33B, RAD17, MAP1LC3B, PRKRA, LIMS2, COX6A1, LRRC8B, MIA2, RPGR, SORBS1, FAU, ACER3, PTCD1, CECR2, LRRN1, MOB4, WRNIP1, AP1B1, CEPT1, RBX1,
PRPF40B, ZSCAN18, SUCLG2, TPGS2, PHF7, TIFA, WAS, TAF15, CORO1C, CAPN1, BHLHE41, CDC25B, NBR1, ABHD12, HOXA13, KLHDC2, GRK3, MFAP1, SLC6A8, THRAP3, KLF4, CDR2, METTL9, RAD9A, KCNA4,
ILKAP, ANAPC13, MFSD12, NGRN, EIF4G1, RNF40, ATP2A2, B4GALT1, THOC2, GSTO2, SLC4A7, TLK2, PPOX, ARAF, EDC3, CFAP206, RSPO1, TK2, CHD4, MACIR, NAA40, ANKRD46, CHADL, GADD45A, SUPT5H,
INTS4, NFIL3, VEZT, DMXL2, FLOT2, HSPB1, ASPDH, PLK1, TPCN1, HINT2, U2SURP, ZMYM5, MTG1, LCK, PIR, AHCTF1, RFX1, ATG14, WIPI1, MIMS1, CTCFL, SPATA20, ASXL1, CBX2, CCNT1,
IZUMO4, LRPPRC, GLG1, RHOQ, LIN7B, NDUFB9, MED31, CDK1, CSTB, RBM7, USP16, GOLIM4, SERTAD3, BORA, GAREM1, ZNF268, ZKSCAN3, ZNF563, ZBTB12, TRIM44, HACD3, CCDC127, C14orf93, GPSM2, SNAP23,
ZNF557, TYRO3, C8orf76, MTIF2, CFAP298, FAXDC2, SLC35H1, SH3PXD2A, SP4, DEDD, FIGN, ZNF329, ZC3H14, BRIP1, ABR, NUP214, RPL37A, GLE1, DACH1, PHACTR2, USP32, DUSP8, DVL2, CDPF1, ARSA,
ABHD8, BTRC, MTX1, UBE2G2, RABEP1, ANKRD13B, TMBIM4, UBE2Z, RCOR3, GART, CDC27, RPS14, GSKIP, UBE2B, MRPL1, CAMSAP1, HAVCR2, WDR19, NFX1, SLC67A2, DCUN1D2, PLCB3, RBFOX2, ETV6, ERCC3,
SLC43A1, MAPRE2, NUP42, MOCS1, DOP1B, AP2S1, CHMP7, SESN1, CNOT9, CLSTN3, SEC14L2, RPS5, RNF139, UBE2Q1, IGFBP5, ZNF613, NOC4L, ELOF1, SNCB, STAT1, ILRUN, NHS, GXYLT1, SLC30A5, VAPB,
ARAP2, MEN1, EIF3J, THG1L, CAPRIN2, RO60, UNG, DDHD1, TRIP12, SACS, ZNF250, TMEM254, RBM15B, SAXO4, SLC66A2, DGKZ, MRPS35, CROCC, STARD13, MIR9-1HG, ZNF781, SSRP1, ITPKC, VRK1, CHCHD7,
XPO4, FGF10, EGLN3, TSHZ2, DPM1, CELSR2, DFFA, ETV2, BCAM, SIPA1L1, PLEKHH3, CLCC1, PIPOX, MAP3K14, PTGFRN, FDX2, ZFAND5, YTHDC2, CTSL, MEST, NBPF9, ETFDH, QRSL1, THEMIS2, SMG8,
ALDH2, PON2, TADA2B, TOX, POC5, TTC4, UPF3A, GPATCH8, CCT8, HSPA9, DHTKD1, PPT1, GINS2, MROH6, CHCHD4, AKAP9, HS3ST2, ANO6, ATP8A1, TRIM25, PHF20L1, PAPOLA, BSDC1, SCARB2, DNAI4,
LINC02693, ATP6V1H, MAK16, MACO1, BCL7C, NPIPB2, CRISPLD1, MYO9B, RHBDD1, INPP5F, HAPLN4, MAML3, TM2D1, TLCD4-RWDD3, NUAK2, ZNF322, NDUFAF8, GTPBP2, VPS36, STRN4, SLC39A8, ZNF346, APLP2, RAB1A, MTSS2,
DUSP11, EZH1, ETS1, PIF1, ING4, HYPK, ZNF148, CAV2, KCTD19, LMNA, MMP17, PDZD8, RAP1B, ATP8B2, RAB28, MTMR1, RPS6KB2, COX17, DYNC2I1, CTIF, MGAT5, ZNF417, PMPCA, ZNF853, MZF1,
ARPC3, VPS29, EMD, NAA50, ZNF19, SMIM1, MTSS1, NOMO3, GRIPAP1, MED19, MIGA1, SLC20A1, COL24A1, KCNB1, ARHGEF26, MYO1C, HACD2, ZNF792, ZNF324B, TBC1D10A, ITGA3, PCDH8, TPM1, ASXL2, SNX18,
ATP13A2, TPST2, KBTBD6, UXT, BRPF3, NFKBIE, STAU1, MRPL45, FKBP3, MCFD2, RFK, RAB24, ZSCAN25, LPAR2, METRN, NPTX2, AP5M1, CMTM3, BAG6, PDCD6, SNX15, PSD3, RBM19, DBF4B, LRRC57,
MAP2, STK38L, MCCC1, SPCS1, CDKL3, MMRN2, ADPRS, CNOT1, STIM1, PALM, SPTLC1, VARS2, ZNF282, ZNF23, KDM3A, PCNA, IDI1, ARPC5L, GGPS1, PROK2, ST3GAL3, KPNA4, PNP, BUD31, POU3F1,
CTDSP1, NBPF3, TMEM175, ZNF574, ADPGK, TBCD, LAMTOR1, CADM2, NDUFS3, GOLGA3, BRD3, CENPH, EMC3, CHIC1, COQ7, CLDND2, C12orf60, CFAP91, ALDH1L2, CCP110, KDM1A, MAX, SOX11, ARFGAP1, TFE3,
COG6, HDX, KRABD3, PPP1R35, SRL, RSPH6A, BRAF, FER, COPS8, VAV3, KCNV1, FASTKD2, PSMC3, FAM234B, NCLN, OTUB2, ZNF839, LIX1L, TMEM14A, OGFOD2, CASP2, ZNF416, ZDHHC12, RANBP6, CYFIP2,
TMEM200A, SNX2, C5orf34, SOHLH2, HMGN1, MRPL16, SIRPA, UTP4, FGF2, PI4KB, WDR11, GON4L, LEO1, DRAM2, TBC1D2B, SLC1A5, CTNND2, TTLL7, PPP2R5C, BEND5, TMOD3, KDM1B, AGAP2, KIF7, TLE3,
METTL6, CLIP3, GBF1, CDC42EP1, TRAM1, SMNDC1, CPLX2, UTP18, SEPTIN8, ORMDL3, GPR19, KIF20B, MOB1B, CDK8, CNOT7, WNT7B, DENND1C, GFUS, H2AZ1, POP4, ATPSCKMT, CFAP57, VPS26B, ETNK2, PGRMC1,
DNAJC10, ESPNL, TIPIN, BCL9, RPS28, CDCA3, CCNO, PAQR3, NAT9, ZFP30, GALK2, LCA5L, SCLY, XYLT2, SEPHS1, TEX38, MSH6, RETREG1, ZC2HC1C, NOC3L, TARS3, MIB1, LGI2, TAF10, RNF103,
CAMLG, MAP3K6, DNAJC19, DOK1, LARS2, ABTB1, LIMK1, DARS1, ZNF487, PSMB4, SUMO3, HCFC1, TIMM17A, MAN2A1, CUL7, PELI1, LIMA1, G3BP1, PDZD2, RGS19, POLR2D, VHL, NDUFB6, CDC25C, CSKMT,
GLRX, BAG1, MND1, STOML1, EFCAB6, STARD4, BIN1, TWIST1, DBT, HIRA, MIF4GD, SP2, COMT, TUBA1B, PHYH, HRH3, ZC3H6, DHRS1, SMC5, HSPA2, PLCB4, PLSCR3, ERO1B, USP54, BIK,
CD320, SNCAIP, SLMAP, MTA1, ATP2B2, TMEM219, CYRIA, CACNG6, VPS37A, RFX5, GNPAT, SARNP, LYAR, BAZ2A, MAD2L2, RSRP1, PRKCG, CDKN2D, TRAPPC2L, TOP1MT, LAMP1, TIGD6, HNRNPR, LTBP2, IPO11,
PLEKHG4B, BPNT1, SEPTIN5, ARPC5, RBBP4, EYA2, HYAL2, PDE5A, AARS1, KPNA5, IFRD2, LDAH, PSMC6, GORAB, LAMB2, GMPR2, USP8, ANXA6, SARM1, SKIC2, GOSR1, ZNF681, KLHL11, PSMA4, TTC33,
KMT2D, GBX2, DHX36, C5orf15, PRKD3, PRADC1, SLC35G1, FAAP100, CCN2, NR2C2, LMTK2, ILF3, AP1AR, CXCL3, CDIN1, TTBK2, ZNF625-ZNF20, HNRNPD, PRICKLE1, NOTCH2NLA, ACO1, IGFLR1, EXOC2, LRRC75A, USP49,
TET3, WDR73, PRP4K, RHCG, PTPDC1, CEMIP, PABPC1L, ARNT2, EIF2B5, EMID1, TLE4, RASIP1, TMEM208, CEP68, JOSD2, PEX5L, KCNIP3, IFNGR1, ARID4A, KCTD10, SKP2, TTLL1, TNNC2, SLC46A3, LMF1,
KIF11, PLD5, MEIG1, PCDH11X, AFG1L, GIPR, DAGLA, MAPKAPK5, PLPBP, TRUB2, ZNF362, TMEM253, FAM219A, RBPJ, CHML, GGNBP2, MOB3B, TPX2, MFSD11, MTPN, C1orf53, STK3, PRDX3, POLR1A, CYP2R1,
MRPS15, NUCB2, PGAM1, TLCD3B, TPM3, PIP4K2B, UBN1, FMNL3, CENPL, TGIF1, JADE2, CCDC43, RPN1, AZI2, FNBP1L, SUMF2, NOL7, H1-10, RAD51, PRKACA, KIAA0319L, NBPF12, KCNG3, ACAA2, NXPE3,
DGCR2, LPIN2, CNFN, SYNRG, SGTB, ZBTB41, SAV1, CNTNAP5, NCEH1, ITPRIPL1, EBNA1BP2, ITGB1, ZNF614, RHOF, ZNF185, CREB3L2, TMEM38B, MEIS3, NKAIN4, SLC6A20, HDAC1, LRRC40, ARID5B, INHBA, KIF20A,
MSTO1, ECI2, HRK, RNF11, NUP54, CTSD, CORO1A, NKPD1, STK32A, ZNF615, CFAP161, RBKS, DLGAP5, ZFP69, TMEM35B, IL6ST, ZNF136, SHCBP1, TSPAN14, SLC25A23, SH3BP4, ADPRM, MAP4K3, UBA2, ATMIN,
ZNF850, FCHSD2, CFAP221, C16orf86, KREMEN1, AR, DNAAF3, PTK2B, KDELR1, CDH8, STXBP4, SLC12A6, UNC79, BIN3, PNPT1, LAMP2, CLGN, ETV1, RTL5, H1-0, IQSEC3, SRF, GGA3, ODAD1, HECW1,
IQCB1, TMEM50A, SPOPL, TAB2, METTL25, PRPF38A, RXRB, KDM5B, SMPD1, PIKFYVE, RBM34, LBHD1, ADCY5, RAB12, NUCKS1, FAT1, TYW5, PHAF1, CFAP119, XPOT, ZNF841, TKT, SMAD4, LZIC, KHDRBS1,
PHOSPHO2, RBM12B, SYF2, GALNT10, SENP8, GCK, CYB5D1, RICTOR, ARL4D, ADGRA3, RABEPK, SREBF1, MAPK8IP2, PRR7, SHB, SCAMP5, PIP5K1B, CXorf58, MTX2, KLHL9, PAIP2, MAOB, PCMTD2, CCM2, WWP1,
CYP51A1, DHX34, CAMK2D, MYO6, TRAPPC6B, SAXO2, DUSP10, ECSIT, MAPK7, CIPC, GSTM4, BLZF1, THRA, RNASET2, ITM2B, MAF1, SNX3, SIRAL2, PDE1B, SEL1L2, WDR43, CEP131, RALB, PKIA, EAPP,
IGF1R, KIF1A, AIG1, TELO2, ZC2HC1A, AK8, NUMBL, FAM174C, L3MBTL1, GAA, CDADC1, GPD2, DNAJC25, LRRC10B, VTN, SCAI, KLHL17, RPS3, EPHA2, SRPRB, NOP2, FARP1, INTS14, NT5C3A, WDFY3,
FAM227B, ATXN2, HNRNPA3, CDHR3, UBE2L3, ALS2, GLRA1, FLNA, D2HGDH, PAK2, MED10, TOGARAM1, RBM39, BLOC1S5-TXNDC5, SIK2, EXOC4, WDR41, ZNF321P, LZTFL1, NUDC, MACROD2, ANKS3, IGHMBP2, UNK, EFCAB7,
RTN4, KLHL12, SLC22A17, TST, RAB9A, DOK6, RAB40C, CALCR, ANOS1, MED15, BRCA1, IFI16, TGIF2-RAB5IF, MRPS14, PRDM12, RANBP9, FAM220A, SLC35G2, SEL1L3, VDAC3, ESF1, SNURF, TM9SF3, ZNF566, SOCS1,
CFAP77, FBXO17, TXNRD3, EXOC7, UBA3, ZNF654, PLEKHF2, ST3GAL6, H1-5, SLC44A1, ZNF530, ABT1, AFF1, ABHD11, TRAIP, XYLB, NBEAL1, CTXND1, CNNM2, ENAH, ITGB3, NAPG, MRPS17, C3orf80, RUSC1,
ZSCAN26, HPS3, LGALS1, KIF22, SQSTM1, CHPF, FXYD6, PLBD1, RECQL4, DHDDS, ACSF2, TTLL11, VCL, NAP1L3, DIS3L2, KAT5, RPS4X, TMEM250, AMMECR1, EBF4, SOX3, SLCO3A1, CDK2, TRADD, NEK3,
MACF1, NOTUM, CDS2, POLDIP3, UBL5, SNRPE, CISD2, AKIRIN1, PORCN, NKX6-1, TLCD5, TMEM33, NDUFS6, PHF23, COL19A1, R3HDM2, ABCB9, APC2, DPF1, SKAP2, LHX4, TSC22D2, ZNF385A, ST8SIA1, LZTS1,
NUBP1, FOS, CCNI, SERPINB8, TBK1, RPL7A, YWHAZ, REC8, GABPB2, PCGF2, PTGR3, DNM1L, PPP2R3A, RELB, NMNAT3, NEO1, ZDHHC7, TMPO, FUNDC1, POT1, CADM1, TMCO6, PPA2, TYW2, INPP5E,
HAPSTR1, MVB12A, PIGW, CHD8, TIMM8A, TSLIG3C, MARF1, PFKM, CEBPG, ZNF18, PPIB, SCYL3, GPRASP2, TSPAN9, NDUFC2-KCTD14, CUL1, SLC22A23, KLHL2, HDHD3, CA11, AIMP1, DPYSL4, STT3B, NALCN, TP53I11,
KLHL8, GNAI2, RARS1, NAP1L4, ALG9, PWWP2A, IARS1, XXYLT1, RHOBTB1, DIMT1, AGPAT5, ETFB, ST3GAL4, SGSH, PEX6, VIM, KCTD12, CASC3, ZNF691, RGS9, C12orf43, ATP5MK, LYST, FHAD1, RASSF10,
FGFRL1, PRR12, FZD7, TMEM129, ANKRD33B, ATP11A, HOXA2, TM2D2, UBE2Q2, GDF5, NLK, OTUD7A, CORO7-PAM16, SPTBN4, ZCRB1, SLC25A42, RUBCN, CCDC69, JPH3, DNAAF8, ELK3, DENND5A, MLYCD, THAP9, CSTF1,
BCL3, TAF6, POLR2G, TOMM70, SWAP70, TACC2, SLC16A10, FERMT2, NETO1, SYMPK, DOK7, ARPIN, CTF1, PHF13, C3orf38, GPR107, SF3A1, DKK1, SNX7, EIF2S3, EMP3, PPM1N, NEUROG1, TWF1, ZMYM4,
RNF141, DLL1, PHKG2, OTUD1, MAN1C1, RHOBTB2, TFB2M, DHFR2, NDUFV2, TCTN2, ATP5MJ, TRIM35, ZNF24, KCNJ10, ARHGAP29, MAP3K10, CRB2, C8orf88, TSKU, LRTOMT, BECN1, DRAM1, METTL27, TRMT5, MARCHF9,
MLXIP, KCTD2, ZMIZ2, VWA8, FHIP2B, TUBA1A, KCNH8, HELZ, ZNF45, NDOR1, SH3BP1, TAF1B, KCMF1, EIF3M, CLP1, SLC39A13, NCOR2, TAS1R1, MAPK9, AP3D1, ATP6AP2, STN1, RANBP1, ATF1, GDE1,
CYB5D2, GMIP, KLF5, LONP1, PTBP3, TPPP, PRPF18, SHC2, PFDN2, NAXD, CLCN3, SPDYA, INTS12, FAM149B1, B4GALNT1, CDC34, CLYBL, PSMD1, POLR2J, SPAG16, H2AX, SRSF11, SPTBN1, CALM3, GPBP1L1,
ZKSCAN7, IL4I1, CBX7, HDAC5, TCTA, ACAD11, ABL2, ABHD14A, DPCD, HASPIN, RDH10, THAP7, CAD, TMEM183A, PER3, CHID1, POLR1B, CHMP1B, BACE1, SLC25A29, RPL30, FAM229B, REEP5, ZMYM2, JARID2,
PRR5, MPHOSPH9, ONECUT2, PRDM15, SUGCT, RAD51B, CLIC1, RAB20, SLC35F6, EEF1AKMT4-ECE2, HOOK2, ZNF211, HHATL, DPYD, ATP2C1, ENPP1, RGL2, EIF1AD, ZBTB1, HADH, BBS4, ZFP28, TTC21A, DPYSL5, LTO1,
MAF, STAMBP, NSL1, TMEM44, MED14, REV1, ANKRA2, SPG11, ZAR1L, PTEN, SAMD8, RNH1, SFXN2, INPP5J, NECAP1, FBXO28, CEP295NL, VGLL4, ZNF540, RYBP, SLC9A5, DENND3, NHEJ1, AP5Z1, GABRB2,
TMEM63A, MTCL2, RPTOR, TRIM27, SLC33A2, PEX3, ZNF286A, ZC3H12C, SMAD5, ZNF3, CCDC91, HIVEP1, RNFT1, CTSF, GFM2, TEFM, TRIP4, MTPAP, PPP2R5E, TGM2, DNER, WASL, LACTB2, ZBTB9, GABRA6,
RPL26L1, TDG, STARD6, TPST1, SELENOS, RBMXL1, MRPS25, MTM1, POLR3K, H2AC7, ESYT2, FOXN2, RNF215, ZNF117, ZNF473, CHERP, PCF11, ASRGL1, EMX1, RPS11, E2F2, TRAP1, HLA-DMA, MXI1, AKR1D1,
TRIM37, PCDHAC2, ZNF506, UBE2L6, CELF3, TSSC4, RAB32, EIF2A, ZNF684, EFHB, RGS3, HS6ST1, LIG3, STOM, RALY, ABHD13, ATP5MC3, PTPN18, ISOC2, DIPK1A, UBXN6, CCDC59, TTPAL, TMEM161B, FNDC3A,
ARID1A, GPR17, FKBP15, VPS39, ZNF546, BTAF1, ATP13A4, NANP, MIS12, PBX2, LDB1, CNKSR3, TANK, LIPT1, ZSWIM6, SPRED3, BAALC, DCAF13, CBR1, HSPBAP1, EIF3G, MON2, MRPS34, C22orf39, PCDH9,
CZIB, LYPD3, MTMR4, LYPD6, ZCCHC18, SFXN1, ABHD16A, TMEM240, CARMIL2, PCYOX1, ZNF664, FEM1C, ZNF507, KMT5A, DHX57, ZNF526, TNFRSF19, RNF170, BNIP3L, PSME3IP1, NKX1-2, FBXO46, ALAS1, ADO, FMC1,
KCNK10, LRRC42, SYNM, MFSD6, DIXDC1, EFNB3, KCNJ8, RASGRP2, KHNYN, MMD, NOL4, CDKL1, NKAIN3, RNF114, BTF3L4, C5orf24, TOLLIP, SARDH, SSBP3, GADD45B, POLL, PIM1, TBC1D24, MAPK4, GSDME,
LMNTD2, WFS1, SNTG2, BAZ1B, LRRC63, MYORG, UBE2J2, RUFY1, TXLNA, TRIM36, ITFG2, TRIP6, PWWP2B, COPS9, GATA5, ENOPH1, ZNF570, PTGS1, FAM216A, TNRC6A, ATP13A3, C6orf120, SPEN, KLF14, BBIP1,
CEP55, PRKAG1, VAMP1, CUL2, TMEM167B, CILP2, ZNF180, SH2B1, FKBPL, DNAJB12, ZNF226, VASH1, EHD2, NELFB, STON2, LRRC32, STXBP5L, PPP3CA, AKAP8, MITD1, ULK2, DDX46, ZC3H15, RNF214, RAP2A,
TUBB, PGBD3, SPATA17, PARP16, NDST1, ZDHHC15, PLEKHA2, SCARA3, NOS3, ETNK1, SAFB2, CCDC14, WASHC4, ARHGAP8, HMGCS1, EEF1AKMT4, LMBRD1, FOXRED2, RAG1, SHISA5, AP3B1, TRAF4, ID3, SLC4A2, USP25,
CCDC134, PCBP3, BMS1, ADIPOR2, ENO3, STK32B, ADSL, SYCE3, ANGPTL6, COPB1, ACVR2A, NDUFA13, COP1, COMMD5, ZNF740, CHD3, TRIM14, PRR4, CWF19L1, THUMPD2, CCDC28A, RRP12, MAZ, CARMIL1, AMN1,
TSPAN11, RIN3, CNTN5, PEX11B, RBM33, ZFPL1, FHOD3, SLC67A1, DEPDC4, TSEN15, ERLIN2, COQ5, SLC12A9, CDHR1, TMEM222, DHDH, PSMD2, IRX5, AKAP17A, ZNF138, CLSTN1, SNX29, RUNDC1, ACLY, NEURL2,
THEM6, DPM3, TRIM32, SNAPIN, MEF2C, REEP3, GPD1L, RBMX2, ZFHX4, MFSD1, ING1, KMT5B, SVOP, EIF3E, STK26, NEU4, ZNF57, LASP1, PXT1, RUVBL2, CTSV, EFCAB14, TP53INP1, ASCC1, FNTA,
HCFC2, USP30, YARS1, MORN5, NOL10, GALNT1, SORD, CADM3, ACBD5, ACTN1, STAU2, IDH2, ACTR3B, B4GALT7, C8orf82, DNAJC16, FBXO6, FUZ, CDK11A, MUTYH, ASPNAT, EVA1A, CDK20, MARS2, SUCO,
ERI1, UBE2D3, FOXP1, GNAI1, CHRNA4, CRAMP1, PTPN9, LUC7L2, EAF1, BOLA1, C7orf25, GOSR2, PRPF3, CTU1, ADAMTSL5, WDFY2, PHF6, LPIN1, CTDSPL2, EPHB1, CYCS, CFAP53, POLB, PPP2CB, CDC50A,
ADCK2, NLGN1, CCDC183, KCNIP4, PSMA7, CIRBP, DNAJC1, AKAP5, SMARCD2, BLOC1S3, ROR2, CPAP, TOB2, MRPS23, PPP1R7, CDC14A, TRMT44, KIAA1143, RAB11FIP5, NPHP1, ATG10, MOK, PINX1, PWP1, KCNA3,
PTMS, SYT14, C21orf91, ABRAXAS2, PAAT, IFNLR1, MIEF1, MAGI1, RPLP2, COX7C, ELP5, TMEM116, MEX3C, TARS1, PHYKPL, EMC10, CHRND, CAMK1, HELZ2, OTULINL, TRAF2, AP1M1, ZFP41, NFASC, RNF41,
SMAD6, VASH2, PARP4, ABCE1, XRCC1, CBFB, DMAP1, ZYG11B, ATOSB, TGFBR1, TENM3, NEDD1, NPAS4, ELL, PDGFD, ITPKB, ZNF789, ESRRB, SCO2, PTTG1, DEPDC5, FOXJ1, NSDHL, EPN2, NTNG1,
UBP1, JAK1, MTMR2, FYCO1, NUDT16L1, C19orf12, REX1BD, TTC21B, SPAST, TUBA4A, AKAP1, RPS6KA6, CNN1, GALNT17, CDIP1, ATE1, EIF4A1, ZNF593, SUN1, PNMA2, CBLN2, PAX2, H4C1, SPAG8, DNAL4,
PHC3, KCTD15, SLC25A12, FXYD5, MAP2K5, STRIP2, AK4, PPM1A, ZNF674, ETV4, SOCS2, SUSD4, HSPA5, EIF3B, ERICH6B, ANKRD36, KCTD5, PDZD4, DUS2, GALNT4, CACNB3, STX17, LURAP1, C2orf76, PALS1,
CSPP1, PLCH1, OXSR1, BOLA3, TAFAZZIN, EXOSC8, ANXA4, ARRDC4, CRK, PPP2R1A, WBP4, TAF11, EDC4, OPN3, C6orf47, DHCR24, RHOB, ASTN2, ZNF641, PTBP2, LTBP4, IVD, TEX30, UBE2E1, CCNDBP1,
MAFA, DNPEP, RNASEK-C17orf49, SLA, ATAD3B, DDX21, ZNF493, CMTM7, COX19, KLHL21, EEF1AKMT2, HDHD5, SOBP, GGT7, NRP2, ZNF214, MISP3, PSMC5, TRIM65, PRDM8, PIBF1, BMP2, PACRGL, AKT1, MICALL1,
TCEAL3, ARPC4-TTLL3, BCAT2, TRMT10B, DNMBP, PNN, RIBC1, NIPAL3, AK9, TPR, AKAP7, DDA1, CAPN12, GPR146, BRD9, IGLON5, ANTXR2, TGDS, NOAZFP, ADH5, CCNL2, SRA1, ENGASE, P2RX4, NECAB3,
CLIC4, TWNK, RAC1, CKLF, TTYH3, RORB, B3GALT5, UBXN11, BRPF1, RNF44, BEX3, ENY2, PLEKHA8, SLC25A20, RASGEF1B, AMIGO2, MPP3, MZT2A, DVL3, DAP, CCDC85C, ZNF618, MAGI2, DNMT3B, PICK1,
SAC3D1, FKBP8, NGLY1, ZNRF2, PRAG1, RAB2A, LRP2BP, REEP1, GK5, F2R, DNAJC27, TRAPPC2B, CERS5, KIAA1671, GATM, CSGALNACT2, NMT1, TMEM134, GAS2L3, FIGNL1, MARCHF3, GATD1, ZNF234, SUMF1, FAM161A,
RAD23A, KDM5A, SNAPC3, ZNF672, SLC30A6, LANCL2, NKD1, EPB41L4B, SPTY2D1, RHOT1, USP37, HACE1, TOX2, SLC12A4, SRPK1, CDC42SE2, NAP1L1, TBL1XR1, DNAAF1, ZNF44, TAOK3, WDR20, PIERCE1, PEX39, PPFIA3,
MAN2B2, APIP, RTN3, RPP25L, SREK1IP1, ZNF780A, ZNF219, HES5, NECAB2, CAMKK1, HERC3, MAST3, NRDE2, ZNF578, SEPTIN10, FBXL9P, CNTN4, ASAP2, DTD2, BANF1, KCNH2, CGGBP1, SLC18A2, CLVS1, ZNF7,
MAMLD1, GLRX3, VANGL2, CCDC74A, STPG2, PPP2R2B, EXOSC3, RARRES2, ZNF75A, RBAK, UBE2L5, SLC25A33, RPS23, PGAP2, ACACA, PSMB9, SV2A, RALBP1, CNR1, STMP1, ULK4, ZNF174, WFDC1, ANO3, TTLL13,
BLTP1, ALKAL2, OSCP1, RPP30, IFT43, ERGIC3, KBTBD8, DBP, ATOX1, CEP95, PICALM, TBC1D23, PDCD2L, ZBED11, GFOD1, LRRC14, DLGAP1, CLDN4, JAG2, FBXW8, CCDC30, IKZF2, KLF7, RAI14, FBXO2,
CYLD, ZNF26, NPLOC4, WIPF2, WDR5, MAP7D1, TSPYL4, GABRB3, CDC16, BNIP1, SLC46A1, SLC30A4, KIF26A, GCDH, COPB2, IL11RA, PDK1, GADD45G, DIAPH1, SBNO2, DRC4, NSD3, TRIM13, CAMK2A, CENPBD1P,
ARVCF, MEF2A, PDCD5, FSAF1, XPO7, ZNFX1, TREX2, VAT1, MSI2, BCL6B, ZNF165, C14orf132, FGF14, TDRD3, VKORC1L1, B9D1, LRIF1, NME7, GREM1, EIF2S2, USP22, C11orf98, IPO9, AIF1L, TRMT61B,
AUTS2, KLC1, LIPT2, NSUN6, WDR74, CNIH3, CIBAR1, NCAPH, HACL2, TMEM64, PPFIBP2, BCL10, TPP2, MRPS10, BCL7B, TBC1D22A, SH3GLB2, MAST4, PSME1, COQ10A, COA6, AK3, RPRD2, TUSC2, SF3B5,
ELOVL4, SSBP2, GATA3, FBXW4, CIC, DMTN, TXNDC16, PHF1, RPS6KA3, RCE1, PCCA, PNKD, UBE4A, AHCYL1, SLC27A1, MKKS, TIAL1, FMN1, PLIN3, APCDD1, SCD5, RP2, RALYL, ZFYVE16, GNB2,
GSK3B, EPS15L1, PLEKHM3, LMNB2, SLC16A8, GPATCH4, ZNF737, GUCY1B1, PDXK, NELFE, TBC1D13, FBXW9, TRIM45, GORASP2, KIAA0513, ZNF677, SIAH1, ZFP36L1, NAGPA, SAP130, PFN1, MMS22L, PTK2, FAM76B, ZPR1,
SAP30L, PRKN, KANK2, PPFIA2, FAN1, SSH1, PABPC5, PRKRIP1, PRKAR1B, SMOC2, MLLT1, PUS3, KNTC1, CARD8, WDR45, NOD1, BARHL1, PPIE, CCDC137, SAMM50, CFAP99, TIMM50, TRPC1, ZNF821, PIGM,
NKAPD1, PHF14, SBF2, PKDCC, ID4, ZW10, SLC39A9, CARINH, KIF13B, RPS6KA5, CYB5R4, MAP1S, EIPR1, MICOS10-NBL1, HCRTR1, PRDM16, RPH3AL, ARHGAP21, SERPINB6, ANKRD6, WDHD1, PUS7, NFKB1, CYTH3, IL17RA,
RC3H2, ADAT3, MMP11, CCDC110, DERL3, GLIS3, VPS13A, RUSC2, TRIM16, HARBI1, TRMT1L, CFAP43, MZT2B, SFT2D2, CBLL1, WNT5B, ARL10, FGF17, PROSER1, ANKRD40, SAMD14, SCN4B, TMEM62, GEMIN2, SIRT5,
WSB1, POLR1C, MEX3A, GTPBP4, CCDC40, SH3BP5L, LDHB, PIGF, CDS1, PADI2, CDC37L1, INTS5, CCDC142, RASSF4, LARP4, AHCY, FUCA2, PHIP, PSME2, MUL1, SETD4, MCRIP2, RGS6, TAB3, PRKCSH,
URI1, ERBIN, POFUT1, MAEL, IL23A, GSPT2, PRMT9, PLCG1, FAM114A2, PTCD3, ELAC2, TM6SF1, FNBP1, PEDS1, KSR1, KIF15, DRC10, STK17A, MATR3, FIG4, CEP63, AAK1, ETV3, RTRAF, RPL31,
MATCAP2, PGM1, NKTR, TEAD3, GIT1, FAM221B, ATP7B, ARMCX2, METTL25B, SPATA12, FCGRT, AEN, NEIL1, ENTPD7, PARD6A, PRTFDC1, MICAL3, KYAT1, PEX7, CYREN, EXOC3L1, ADNP, FAM110C, IDUA, RRAGB,
PTGES3L, MTHFR, PTP4A2, HMGN3, ZBTB6, ZNF805, CAPN14, GRHL1, LRFN3, ONECUT1, UBC, HNRNPK, RAPGEF1, PSMB7, RHCE, TCTN3, KRTCAP2, PXDN, FST, TALDO1, VSNL1, GET1, KLHDC1, TERT, KCNJ5-AS1,
RFC5, RALGPS1, COQ6, SLIRP, CEP350, GPRIN1, EHD1, PSMD13, AMIGO3, FRS2, SETX, ANGPTL2, DACT3, HACD1, KDELR2, MON1A, ZNF793, EPB41L3, RTN4IP1, RBM15, HSPD1, UST, HMMR, TXNL4B, TRIM28,
UBE2H, SRRM2, PTOV1, SOX2, INPPL1, GNL1, MYO1B, NAA16, UCHL5, TUBA1C, VPS26A, NDC80, STOX1, NME2, DUSP6, PRKCZ, SF3B2, ELOVL7, TM9SF4, MASP1, DNTTIP1, YBX3, HMGCR, POLR3E, TMIE,
CEP120, SEMA5B, RRP8, DENR, MAP3K1, AMOTL2, PLPP5, ISG15, B4GAT1, LRRC36, ABL1, NT5DC1, IKZF4, STEAP2, NUMA1, SGSM2, JUND, ATXN3, GALNS, ECHDC1, ZNF358, PYCR3, SNCA, CHTF18, GAS2,
WDR59, PPM1G, NUMB, KHDC1, PEA15, PKP2, TMX4, TRA2B, C1D, HTRA2, MBD5, ARF3, SUSD1, MED13L, SLC24A1, ANKRD24, SCAF11, ARID4B, COPRS, MKLN1, ASPSCR1, SEC24A, PHPT1, SURF1, ZSCAN31,
STX6, CLTA, AKAIN1, SCAF4, FSD1L, C6orf52, GMDS, CDKN1C, OTUB1, PLEKHB2, CDK10, NUDT10, CNIH2, FGGY, AKTIP, TMEM147, PLXNA3, SHC1, RPL3, TXNDC15, MCF2L, NSMCE3, LSM1, ZNF415, PSMD10,
NEIL2, RPL22L1, PHF20, SMAP1, TCEAL2, PLEKHB1, CRTAC1, FLOT1, ZC3H7B, PRPF31, ZNF714, UBE2F, CC2D2B, EMC7, KLHL13, TOR1B, RPUSD4, POLR3G, IL5RA, HNRNPUL2, AOPEP, FADS2, DEPTOR, RAB5B, ADAM9,
CNPY1, SVIL, RABGEF1, METTL22, SIRT6, SALL3, TIA1, WNT9A, PAAF1, SAMD5, ABCD3, FLRT3, CYB5A, TEX261, GKAP1, STAC, TGIF2, ZNF275, MAN2B1, NEDD4, PFKFB4, PSMB1, DFFB, CEP78, GRSF1
